Organism: Homo sapiens
Source: Probes & Drugs

Targets (25):
- ABCB1 (ATP binding cassette subfamily B member 1): biochemical pActivity 4.92; cellular pActivity 4.39
- ABCB11 (ATP binding cassette subfamily B member 11): biochemical pActivity 4.0
- ADRA2A (adrenoceptor alpha 2A): biochemical pActivity 5.26
- CYP2D1: biochemical pActivity 4.33
- CYP2D26: biochemical pActivity 7.03
- CYP2D3: biochemical pActivity 4.92
- CYP2D4: biochemical pActivity 5.77
- CYP2D6 (cytochrome P450 family 2 subfamily D member 6 (gene/pseudogene)): biochemical pActivity 5.34
- GP9 (glycoprotein IX platelet): other
- KCNB2 (potassium voltage-gated channel subfamily B member 2): blocker; biochemical pActivity 4.9
- KCNH2 (potassium voltage-gated channel subfamily H member 2): biochemical pActivity 4.62
- KCNK2 (potassium two pore domain channel subfamily K member 2): biochemical pActivity 5.41
- KCNN4 (potassium calcium-activated channel subfamily N member 4): inhibitor
- OPRM1 (opioid receptor mu 1): biochemical pActivity 5.08
- SCN1A (sodium voltage-gated channel alpha subunit 1): biochemical pActivity 5.36
- SCN2A (sodium voltage-gated channel alpha subunit 2): biochemical pActivity 5.36
- SCN3A (sodium voltage-gated channel alpha subunit 3): biochemical pActivity 5.36
- SLC22A1 (solute carrier family 22 member 1): cellular pActivity 4.46
- SLC22A2 (solute carrier family 22 member 2): cellular pActivity 5.47
- SLC29A4 (solute carrier family 29 member 4): inhibitor; biochemical pActivity 4.57
- SLC6A4 (solute carrier family 6 member 4): biochemical pActivity 4.91
- SLCO1A1: cellular pActivity 4.12
- SLCO1A4: cellular pActivity 5.42
- TAS2R14 (taste 2 receptor member 14): agonist
- TAS2R40 (taste 2 receptor member 40): agonist

Compound: quinine
